Structure: ABprppapap
Species: Caenorhabditis elegans
Database: WormBase anatomy annotations
Description: embryonic cell
Identifier: WBbt:0006364
Parent terms: is a embryonic cell

Genes expressed here (7):
- attf-4 (AT hook-containing protein attf-4): WBPaper00040986
- egl-18 (Putative transcription factor egl-18): WBPaper00004833
- elt-6 (Transcription factor elt-6): WBPaper00004833
- hcp-3 (Histone H3-like centromeric protein hcp-3): uncertain, WBPaper00005281
- myrf-2 (Myelin regulatory factor homolog 2, N-terminal): WBPaper00040986
- R144.3 (C2H2-type domain-containing protein): WBPaper00040986
- ten-1 (EGF-like domain-containing protein;Teneurin-1;Tox-GHH domain-containing protein): WBPaper00025239
